# positive regulation of reproductive process (GO:2000243)

Organism: Caenorhabditis elegans
Source: WormEnrichr library GO Biological Process AutoRIF Predicted zscore
Set type: genes predicted for the term from their co-expression with genes already linked to it

Genes (200):
abi-1, acs-13, aka-1, apx-1, C01F1.6, C06A1.4, C27C12.3, C27D9.1, C32D5.10, C50B6.3, C50E3.5, C50F2.2, car-1, cbd-1, cdc-25.1, cdc-48.1, cec-10, ced-3, cey-2, cey-3, cgh-1, chs-1, clk-2, cpar-1, cpb-3,
cpg-1, cpg-2, cpg-3, crml-1, cyb-2.1, cyb-2.2, cye-1, cyld-1, cyp-31A2, D1044.6, dab-1, dagl-2, daz-1, deps-1, dgtr-1, efa-6, egg-1, egg-2, egg-3, egg-4, egg-5, egg-6, elli-1, ent-5, era-1,
F02E8.4, F19B10.5, F23D12.2, F26G1.1, F31F6.1, F31F6.2, F31F6.3, F33G12.3, F41H10.3, F43D2.2, F45F2.10, F54E12.2, F55A11.7, F55A12.5, F56C9.10, fbxa-170, gfat-1, gfat-2, gla-3, gld-1, gld-3, gld-4, gldi-5, gln-5, glp-1,
gls-1, gon-14, gsox-1, gyg-2, H04D03.2, hmp-2, hpo-40, hrde-1, hxk-1, ifet-1, ima-1, ima-2, ing-3, inpp-4B, K09E3.7, K12D12.5, kin-4, larp-5, lat-1, lin-41, lotr-1, M01B12.4, M106.2, maco-1, marc-3,
meg-1, meg-2, meg-4, memi-1, memi-2, memi-3, mex-1, mex-5, mex-6, mip-2, mre-11, mrp-4, mrp-7, nefr-1, neg-1, nemp-1, nos-1, npp-14, npp-7, npp-9, num-1, oma-2, oops-1, orc-1, osta-3,
par-3, parp-1, pdzd-8, perm-1, pgap-1, picc-1, pie-1, plk-3, pod-1, pos-1, ptc-1, ptr-2, puf-10, puf-11, puf-5, puf-6, puf-7, puf-8, pup-2, R04D3.3, R06C7.2, R119.1, rcor-1, rde-3, rev-3,
rga-3, rict-1, rme-2, rnp-8, rskn-1, samp-1, sel-5, set-14, slfl-5, spn-4, sqv-1, sqv-5, srgp-1, suco-1, sumv-1, sup-17, T01C3.3, T05H10.1, T11G6.5, T19B4.5, T22D1.5, T23B12.6, T24D1.3, tbc-20, tbx-36,
tdc-1, trcs-1, trcs-2, uba-1, ubxn-6, ufd-3, unc-71, usip-1, usp28, W04A8.6, W06B4.1, wago-1, wdr-20, wdr-5.3, xnd-1, Y43E12A.3, Y56A3A.16, Y57A10A.31, Y59A8B.21, Y65A5A.2, zif-1, ZK688.5, ztf-20, zwl-1, zyg-11
